mucormycosis
Homo sapiens, Alliance of Genome Resources disease annotations

An opportunistic mycosis that results in fungal infection located in sinuses, located in brain, or located in lungs of immunocompromised people, has material basis in Mucorales molds.

Identifier: DOID:8485
Synonyms: disseminated mucormycosis; mucormycoses
Parent terms: is a opportunistic mycosis; is a Zygomycosis
Evidence codes: IDA direct assay

Associated genes (1):
- HBB (hemoglobin subunit beta): implicated, IDA PMID:35918980
